microRNA set: RP11-502I4.1
Species: Homo sapiens
Database: miEAA, NPInter mature

microRNAs (1):
- hsa-miR-106a-3p
